Organism: Canis lupus familiaris
Source: Gene Ontology annotations
Aspect: molecular function
Evidence codes: IBA biological aspect of ancestor; IEA electronic annotation

Genes annotated directly (2):
- GPR37: enables, IBA; IEA
- GPR37L1: enables, IEA

GO term: prosaposin receptor activity
Combining with prosaposin to initiate a change in cell activity. Prosaposin is the glycoprotein precursor of four cleavage products (saposins A, B, C and D).
Identifier: GO:0036505
Synonyms: prosaposin-activated receptor activity
Parent terms: is a G protein-coupled receptor activity
